medium-chain fatty acid transport
Sus scrofa, Gene Ontology annotations

The directed movement of a medium-chain fatty acid into, out of or within a cell, or between cells, by means of some agent such as a transporter or pore. A medium-chain fatty acid has an aliphatic tail containing 6 to 12 carbons.

Identifier: GO:0001579
Parent terms: is a fatty acid transport
Aspect: biological process
Evidence codes: IBA biological aspect of ancestor

Genes annotated directly (2):
- SLC27A1 (solute carrier family 27 member 1): involved in, IBA
- SLC27A4 (solute carrier family 27 member 4): involved in, IBA
